Compound: Bexlosteride
Species: Homo sapiens
Database: DSigDB
Evidence: ChEMBL activity

Targets (1):
- SRD5A1 (steroid 5 alpha-reductase 1)
